microRNA set: protein-macromolecule adaptor activity (GO:0030674)
Species: Homo sapiens
Database: miEAA, GO Annotations indirect mature

microRNAs (1148):
hsa-let-7a-3p, hsa-let-7a-5p, hsa-let-7b-3p, hsa-let-7b-5p, hsa-let-7c-5p, hsa-let-7d-5p, hsa-let-7e-5p, hsa-let-7f-1-3p, hsa-let-7f-5p, hsa-let-7g-5p, hsa-let-7i-5p, hsa-miR-1-3p, hsa-miR-100-5p, hsa-miR-101-3p, hsa-miR-103a-3p, hsa-miR-105-5p, hsa-miR-106a-3p, hsa-miR-106a-5p, hsa-miR-106b-5p, hsa-miR-107, hsa-miR-10a-5p, hsa-miR-10b-5p, hsa-miR-1178-3p, hsa-miR-1180-5p, hsa-miR-1182,
hsa-miR-1183, hsa-miR-1197, hsa-miR-1200, hsa-miR-1207-5p, hsa-miR-122-5p, hsa-miR-1224-5p, hsa-miR-1226-3p, hsa-miR-1226-5p, hsa-miR-1228-3p, hsa-miR-1228-5p, hsa-miR-1229-3p, hsa-miR-1229-5p, hsa-miR-122b-3p, hsa-miR-1231, hsa-miR-1233-5p, hsa-miR-1234-3p, hsa-miR-1237-3p, hsa-miR-1237-5p, hsa-miR-1238-3p, hsa-miR-124-3p, hsa-miR-124-5p, hsa-miR-1246, hsa-miR-1248, hsa-miR-1249-5p, hsa-miR-1251-5p,
hsa-miR-1252-3p, hsa-miR-1253, hsa-miR-1255a, hsa-miR-1255b-5p, hsa-miR-125a-3p, hsa-miR-125b-5p, hsa-miR-126-5p, hsa-miR-1262, hsa-miR-1267, hsa-miR-127-5p, hsa-miR-1270, hsa-miR-1271-3p, hsa-miR-1272, hsa-miR-1275, hsa-miR-1276, hsa-miR-1277-3p, hsa-miR-1277-5p, hsa-miR-1279, hsa-miR-128-3p, hsa-miR-1285-3p, hsa-miR-1285-5p, hsa-miR-129-5p, hsa-miR-1292-5p, hsa-miR-1293, hsa-miR-1294,
hsa-miR-1296-3p, hsa-miR-1296-5p, hsa-miR-1297, hsa-miR-1299, hsa-miR-1302, hsa-miR-1303, hsa-miR-1304-3p, hsa-miR-1304-5p, hsa-miR-1305, hsa-miR-1307-3p, hsa-miR-130a-3p, hsa-miR-130b-3p, hsa-miR-130b-5p, hsa-miR-132-3p, hsa-miR-1321, hsa-miR-1322, hsa-miR-1324, hsa-miR-133a-3p, hsa-miR-1343-3p, hsa-miR-1343-5p, hsa-miR-136-5p, hsa-miR-138-1-3p, hsa-miR-140-3p, hsa-miR-141-3p, hsa-miR-141-5p,
hsa-miR-142-3p, hsa-miR-142-5p, hsa-miR-143-5p, hsa-miR-144-3p, hsa-miR-145-5p, hsa-miR-146a-3p, hsa-miR-146a-5p, hsa-miR-146b-5p, hsa-miR-147a, hsa-miR-148b-3p, hsa-miR-149-5p, hsa-miR-150-5p, hsa-miR-151a-3p, hsa-miR-151a-5p, hsa-miR-153-3p, hsa-miR-155-3p, hsa-miR-155-5p, hsa-miR-15a-5p, hsa-miR-15b-3p, hsa-miR-15b-5p, hsa-miR-16-1-3p, hsa-miR-16-5p, hsa-miR-17-3p, hsa-miR-17-5p, hsa-miR-181a-5p,
hsa-miR-181b-5p, hsa-miR-181c-5p, hsa-miR-181d-5p, hsa-miR-182-3p, hsa-miR-182-5p, hsa-miR-1827, hsa-miR-183-3p, hsa-miR-183-5p, hsa-miR-185-5p, hsa-miR-186-3p, hsa-miR-186-5p, hsa-miR-18a-3p, hsa-miR-18a-5p, hsa-miR-18b-5p, hsa-miR-1908-5p, hsa-miR-190a-3p, hsa-miR-190a-5p, hsa-miR-190b-5p, hsa-miR-1910-3p, hsa-miR-1913, hsa-miR-1914-3p, hsa-miR-1914-5p, hsa-miR-1915-3p, hsa-miR-1915-5p, hsa-miR-192-5p,
hsa-miR-193a-3p, hsa-miR-193b-3p, hsa-miR-195-3p, hsa-miR-195-5p, hsa-miR-196a-3p, hsa-miR-196a-5p, hsa-miR-196b-5p, hsa-miR-197-3p, hsa-miR-197-5p, hsa-miR-1972, hsa-miR-1976, hsa-miR-199a-5p, hsa-miR-199b-5p, hsa-miR-19a-3p, hsa-miR-19b-3p, hsa-miR-200b-3p, hsa-miR-200c-3p, hsa-miR-202-3p, hsa-miR-203a-3p, hsa-miR-203b-3p, hsa-miR-204-3p, hsa-miR-204-5p, hsa-miR-205-5p, hsa-miR-2052, hsa-miR-20a-3p,
hsa-miR-20a-5p, hsa-miR-20b-3p, hsa-miR-20b-5p, hsa-miR-21-3p, hsa-miR-21-5p, hsa-miR-210-5p, hsa-miR-211-3p, hsa-miR-211-5p, hsa-miR-2110, hsa-miR-2113, hsa-miR-2114-5p, hsa-miR-2116-5p, hsa-miR-212-3p, hsa-miR-214-3p, hsa-miR-215-3p, hsa-miR-215-5p, hsa-miR-216a-3p, hsa-miR-216a-5p, hsa-miR-216b-3p, hsa-miR-216b-5p, hsa-miR-218-2-3p, hsa-miR-218-5p, hsa-miR-219a-1-3p, hsa-miR-22-5p, hsa-miR-221-3p,
hsa-miR-222-3p, hsa-miR-222-5p, hsa-miR-223-3p, hsa-miR-223-5p, hsa-miR-2276-3p, hsa-miR-2276-5p, hsa-miR-2355-5p, hsa-miR-23a-3p, hsa-miR-24-3p, hsa-miR-2467-3p, hsa-miR-25-3p, hsa-miR-25-5p, hsa-miR-2682-3p, hsa-miR-26a-5p, hsa-miR-26b-3p, hsa-miR-26b-5p, hsa-miR-27a-3p, hsa-miR-27b-3p, hsa-miR-27b-5p, hsa-miR-2861, hsa-miR-296-3p, hsa-miR-297, hsa-miR-29a-3p, hsa-miR-29b-2-5p, hsa-miR-29b-3p,
hsa-miR-29c-3p, hsa-miR-300, hsa-miR-301a-3p, hsa-miR-301b-3p, hsa-miR-302a-3p, hsa-miR-302b-3p, hsa-miR-302c-3p, hsa-miR-302d-3p, hsa-miR-302e, hsa-miR-3064-3p, hsa-miR-3065-3p, hsa-miR-3065-5p, hsa-miR-30a-3p, hsa-miR-30a-5p, hsa-miR-30b-3p, hsa-miR-30b-5p, hsa-miR-30c-1-3p, hsa-miR-30c-5p, hsa-miR-30d-3p, hsa-miR-30d-5p, hsa-miR-30e-3p, hsa-miR-30e-5p, hsa-miR-31-3p, hsa-miR-31-5p, hsa-miR-3115,
hsa-miR-3116, hsa-miR-3120-3p, hsa-miR-3122, hsa-miR-3124-3p, hsa-miR-3126-5p, hsa-miR-3132, hsa-miR-3135b, hsa-miR-3136-3p, hsa-miR-3141, hsa-miR-3149, hsa-miR-3150a-3p, hsa-miR-3150b-3p, hsa-miR-3153, hsa-miR-3155a, hsa-miR-3155b, hsa-miR-3156-3p, hsa-miR-3157-3p, hsa-miR-3157-5p, hsa-miR-3158-5p, hsa-miR-3159, hsa-miR-3160-5p, hsa-miR-3161, hsa-miR-3163, hsa-miR-3164, hsa-miR-3166,
hsa-miR-3169, hsa-miR-3171, hsa-miR-3175, hsa-miR-3180, hsa-miR-3180-3p, hsa-miR-3182, hsa-miR-3185, hsa-miR-3187-3p, hsa-miR-3187-5p, hsa-miR-3189-5p, hsa-miR-3190-5p, hsa-miR-3191-5p, hsa-miR-3192-5p, hsa-miR-3194-3p, hsa-miR-3196, hsa-miR-3199, hsa-miR-32-3p, hsa-miR-32-5p, hsa-miR-3200-3p, hsa-miR-3201, hsa-miR-3202, hsa-miR-320a-3p, hsa-miR-320e, hsa-miR-323a-5p, hsa-miR-324-3p,
hsa-miR-324-5p, hsa-miR-326, hsa-miR-328-3p, hsa-miR-328-5p, hsa-miR-329-3p, hsa-miR-329-5p, hsa-miR-330-3p, hsa-miR-331-3p, hsa-miR-331-5p, hsa-miR-335-3p, hsa-miR-335-5p, hsa-miR-338-5p, hsa-miR-339-5p, hsa-miR-33a-3p, hsa-miR-33a-5p, hsa-miR-340-5p, hsa-miR-345-5p, hsa-miR-346, hsa-miR-34a-5p, hsa-miR-34c-5p, hsa-miR-3529-3p, hsa-miR-3606-3p, hsa-miR-3609, hsa-miR-361-3p, hsa-miR-3612,
hsa-miR-3615, hsa-miR-3616-3p, hsa-miR-3616-5p, hsa-miR-3617-5p, hsa-miR-362-3p, hsa-miR-362-5p, hsa-miR-3622b-5p, hsa-miR-363-3p, hsa-miR-3646, hsa-miR-3652, hsa-miR-365a-3p, hsa-miR-365a-5p, hsa-miR-365b-3p, hsa-miR-365b-5p, hsa-miR-3664-3p, hsa-miR-3665, hsa-miR-3666, hsa-miR-3667-3p, hsa-miR-367-3p, hsa-miR-3671, hsa-miR-3672, hsa-miR-3674, hsa-miR-3675-3p, hsa-miR-3677-5p, hsa-miR-3678-3p,
hsa-miR-3681-3p, hsa-miR-3682-3p, hsa-miR-3682-5p, hsa-miR-3684, hsa-miR-3689a-5p, hsa-miR-3689b-5p, hsa-miR-3689d, hsa-miR-3689e, hsa-miR-3689f, hsa-miR-369-3p, hsa-miR-3690, hsa-miR-3691-3p, hsa-miR-3692-3p, hsa-miR-370-5p, hsa-miR-371a-5p, hsa-miR-372-3p, hsa-miR-373-3p, hsa-miR-374a-3p, hsa-miR-374c-5p, hsa-miR-375-3p, hsa-miR-376a-2-5p, hsa-miR-376a-3p, hsa-miR-376a-5p, hsa-miR-376b-3p, hsa-miR-376c-3p,
hsa-miR-377-3p, hsa-miR-377-5p, hsa-miR-378a-3p, hsa-miR-378a-5p, hsa-miR-379-3p, hsa-miR-380-3p, hsa-miR-381-3p, hsa-miR-381-5p, hsa-miR-382-5p, hsa-miR-383-3p, hsa-miR-384, hsa-miR-3907, hsa-miR-3908, hsa-miR-3909, hsa-miR-3911, hsa-miR-3913-5p, hsa-miR-3915, hsa-miR-3918, hsa-miR-3924, hsa-miR-3925-3p, hsa-miR-3925-5p, hsa-miR-3926, hsa-miR-3927-3p, hsa-miR-3928-3p, hsa-miR-3934-3p,
hsa-miR-3934-5p, hsa-miR-3936, hsa-miR-3937, hsa-miR-3941, hsa-miR-3945, hsa-miR-3974, hsa-miR-3976, hsa-miR-3978, hsa-miR-410-3p, hsa-miR-411-3p, hsa-miR-411-5p, hsa-miR-412-3p, hsa-miR-421, hsa-miR-423-3p, hsa-miR-423-5p, hsa-miR-424-5p, hsa-miR-4252, hsa-miR-4253, hsa-miR-4254, hsa-miR-4256, hsa-miR-4257, hsa-miR-4259, hsa-miR-4261, hsa-miR-4263, hsa-miR-4264,
hsa-miR-4265, hsa-miR-4267, hsa-miR-4268, hsa-miR-4269, hsa-miR-4271, hsa-miR-4272, hsa-miR-4274, hsa-miR-4279, hsa-miR-4281, hsa-miR-4282, hsa-miR-4284, hsa-miR-4287, hsa-miR-4288, hsa-miR-429, hsa-miR-4293, hsa-miR-4295, hsa-miR-4296, hsa-miR-4298, hsa-miR-4301, hsa-miR-4305, hsa-miR-4307, hsa-miR-4311, hsa-miR-4312, hsa-miR-4316, hsa-miR-432-5p,
hsa-miR-4322, hsa-miR-4324, hsa-miR-4325, hsa-miR-4326, hsa-miR-4328, hsa-miR-4329, hsa-miR-4330, hsa-miR-4424, hsa-miR-4425, hsa-miR-4426, hsa-miR-4428, hsa-miR-4430, hsa-miR-4433b-3p, hsa-miR-4434, hsa-miR-4435, hsa-miR-4436a, hsa-miR-4436b-3p, hsa-miR-4436b-5p, hsa-miR-4437, hsa-miR-4438, hsa-miR-4443, hsa-miR-4447, hsa-miR-4450, hsa-miR-4453, hsa-miR-4458,
hsa-miR-4465, hsa-miR-4466, hsa-miR-4471, hsa-miR-4472, hsa-miR-4476, hsa-miR-4477a, hsa-miR-448, hsa-miR-4480, hsa-miR-4481, hsa-miR-4483, hsa-miR-4488, hsa-miR-4495, hsa-miR-4496, hsa-miR-449b-3p, hsa-miR-4500, hsa-miR-450a-1-3p, hsa-miR-450a-2-3p, hsa-miR-450b-3p, hsa-miR-4510, hsa-miR-4512, hsa-miR-4514, hsa-miR-4516, hsa-miR-4519, hsa-miR-4524a-5p, hsa-miR-4524b-3p,
hsa-miR-4524b-5p, hsa-miR-4525, hsa-miR-4527, hsa-miR-4529-5p, hsa-miR-4530, hsa-miR-4533, hsa-miR-4537, hsa-miR-4538, hsa-miR-4539, hsa-miR-454-3p, hsa-miR-455-3p, hsa-miR-455-5p, hsa-miR-4632-5p, hsa-miR-4633-5p, hsa-miR-4635, hsa-miR-4637, hsa-miR-4638-5p, hsa-miR-4639-3p, hsa-miR-4639-5p, hsa-miR-4640-5p, hsa-miR-4645-5p, hsa-miR-4646-5p, hsa-miR-4647, hsa-miR-4648, hsa-miR-4650-5p,
hsa-miR-4652-5p, hsa-miR-4653-3p, hsa-miR-4654, hsa-miR-4659a-3p, hsa-miR-4659b-3p, hsa-miR-4662a-5p, hsa-miR-4662b, hsa-miR-4665-5p, hsa-miR-4666a-3p, hsa-miR-4666b, hsa-miR-4668-3p, hsa-miR-4671-3p, hsa-miR-4671-5p, hsa-miR-4673, hsa-miR-4674, hsa-miR-4676-5p, hsa-miR-4677-3p, hsa-miR-4677-5p, hsa-miR-4678, hsa-miR-4680-5p, hsa-miR-4681, hsa-miR-4683, hsa-miR-4685-3p, hsa-miR-4685-5p, hsa-miR-4688,
hsa-miR-4689, hsa-miR-4691-5p, hsa-miR-4692, hsa-miR-4693-3p, hsa-miR-4695-5p, hsa-miR-4697-5p, hsa-miR-4698, hsa-miR-4700-3p, hsa-miR-4701-3p, hsa-miR-4701-5p, hsa-miR-4703-3p, hsa-miR-4706, hsa-miR-4707-3p, hsa-miR-4710, hsa-miR-4712-3p, hsa-miR-4713-3p, hsa-miR-4716-3p, hsa-miR-4717-5p, hsa-miR-4721, hsa-miR-4722-3p, hsa-miR-4722-5p, hsa-miR-4723-5p, hsa-miR-4724-5p, hsa-miR-4725-3p, hsa-miR-4726-3p,
hsa-miR-4726-5p, hsa-miR-4727-5p, hsa-miR-4731-5p, hsa-miR-4735-3p, hsa-miR-4735-5p, hsa-miR-4739, hsa-miR-4740-3p, hsa-miR-4740-5p, hsa-miR-4742-3p, hsa-miR-4743-5p, hsa-miR-4745-5p, hsa-miR-4747-5p, hsa-miR-4749-5p, hsa-miR-4751, hsa-miR-4753-3p, hsa-miR-4755-3p, hsa-miR-4756-5p, hsa-miR-4757-5p, hsa-miR-4758-3p, hsa-miR-4759, hsa-miR-4761-5p, hsa-miR-4763-3p, hsa-miR-4764-3p, hsa-miR-4766-5p, hsa-miR-4768-5p,
hsa-miR-4769-3p, hsa-miR-4769-5p, hsa-miR-4772-3p, hsa-miR-4777-5p, hsa-miR-4778-3p, hsa-miR-4779, hsa-miR-4781-5p, hsa-miR-4784, hsa-miR-4786-3p, hsa-miR-4786-5p, hsa-miR-4787-5p, hsa-miR-4789-3p, hsa-miR-4790-5p, hsa-miR-4791, hsa-miR-4793-5p, hsa-miR-4794, hsa-miR-4795-3p, hsa-miR-4795-5p, hsa-miR-4796-3p, hsa-miR-4797-3p, hsa-miR-4799-5p, hsa-miR-4802-5p, hsa-miR-484, hsa-miR-485-3p, hsa-miR-486-3p,
hsa-miR-488-3p, hsa-miR-491-3p, hsa-miR-491-5p, hsa-miR-493-3p, hsa-miR-494-3p, hsa-miR-496, hsa-miR-497-5p, hsa-miR-498-5p, hsa-miR-4999-5p, hsa-miR-5000-3p, hsa-miR-5001-3p, hsa-miR-5004-5p, hsa-miR-5006-5p, hsa-miR-5008-5p, hsa-miR-500a-5p, hsa-miR-500b-3p, hsa-miR-500b-5p, hsa-miR-501-3p, hsa-miR-501-5p, hsa-miR-5010-3p, hsa-miR-5010-5p, hsa-miR-5011-5p, hsa-miR-502-3p, hsa-miR-502-5p, hsa-miR-503-5p,
hsa-miR-504-3p, hsa-miR-505-3p, hsa-miR-508-3p, hsa-miR-508-5p, hsa-miR-5087, hsa-miR-5088-3p, hsa-miR-5089-3p, hsa-miR-5089-5p, hsa-miR-509-3p, hsa-miR-5093, hsa-miR-510-3p, hsa-miR-511-5p, hsa-miR-512-3p, hsa-miR-513a-3p, hsa-miR-513a-5p, hsa-miR-513b-3p, hsa-miR-513c-3p, hsa-miR-513c-5p, hsa-miR-514a-3p, hsa-miR-514b-3p, hsa-miR-514b-5p, hsa-miR-515-5p, hsa-miR-516a-3p, hsa-miR-516a-5p, hsa-miR-516b-3p,
hsa-miR-517-5p, hsa-miR-5186, hsa-miR-5187-5p, hsa-miR-5189-5p, hsa-miR-518a-5p, hsa-miR-518d-5p, hsa-miR-518e-5p, hsa-miR-518f-5p, hsa-miR-5190, hsa-miR-5193, hsa-miR-5196-5p, hsa-miR-5197-3p, hsa-miR-5197-5p, hsa-miR-519a-3p, hsa-miR-519a-5p, hsa-miR-519b-3p, hsa-miR-519b-5p, hsa-miR-519c-3p, hsa-miR-519c-5p, hsa-miR-519d-3p, hsa-miR-519d-5p, hsa-miR-519e-5p, hsa-miR-520a-3p, hsa-miR-520b-3p, hsa-miR-520c-3p,
hsa-miR-520c-5p, hsa-miR-520d-3p, hsa-miR-520e-3p, hsa-miR-520g-3p, hsa-miR-520h, hsa-miR-522-5p, hsa-miR-523-5p, hsa-miR-526a-5p, hsa-miR-526b-3p, hsa-miR-526b-5p, hsa-miR-527, hsa-miR-539-3p, hsa-miR-539-5p, hsa-miR-541-3p, hsa-miR-544a, hsa-miR-544b, hsa-miR-545-5p, hsa-miR-548a-3p, hsa-miR-548a-5p, hsa-miR-548ab, hsa-miR-548ac, hsa-miR-548ad-5p, hsa-miR-548ae-3p, hsa-miR-548ae-5p, hsa-miR-548ag,
hsa-miR-548ah-3p, hsa-miR-548ah-5p, hsa-miR-548ai, hsa-miR-548aj-3p, hsa-miR-548aj-5p, hsa-miR-548ak, hsa-miR-548am-3p, hsa-miR-548am-5p, hsa-miR-548an, hsa-miR-548ap-5p, hsa-miR-548aq-3p, hsa-miR-548aq-5p, hsa-miR-548ar-3p, hsa-miR-548ar-5p, hsa-miR-548as-5p, hsa-miR-548at-5p, hsa-miR-548au-3p, hsa-miR-548au-5p, hsa-miR-548ay-5p, hsa-miR-548az-3p, hsa-miR-548b-5p, hsa-miR-548ba, hsa-miR-548bb-3p, hsa-miR-548bb-5p, hsa-miR-548c-3p,
hsa-miR-548c-5p, hsa-miR-548d-3p, hsa-miR-548d-5p, hsa-miR-548e-3p, hsa-miR-548e-5p, hsa-miR-548f-3p, hsa-miR-548f-5p, hsa-miR-548g-5p, hsa-miR-548h-3p, hsa-miR-548h-5p, hsa-miR-548i, hsa-miR-548j-3p, hsa-miR-548j-5p, hsa-miR-548m, hsa-miR-548n, hsa-miR-548o-5p, hsa-miR-548p, hsa-miR-548q, hsa-miR-548s, hsa-miR-548u, hsa-miR-548w, hsa-miR-548x-3p, hsa-miR-548x-5p, hsa-miR-548y, hsa-miR-548z,
hsa-miR-550a-3-5p, hsa-miR-550a-5p, hsa-miR-550b-2-5p, hsa-miR-551b-5p, hsa-miR-552-3p, hsa-miR-556-3p, hsa-miR-5571-5p, hsa-miR-5580-3p, hsa-miR-5582-3p, hsa-miR-5584-5p, hsa-miR-5586-3p, hsa-miR-5587-5p, hsa-miR-5588-3p, hsa-miR-5589-5p, hsa-miR-559, hsa-miR-5590-3p, hsa-miR-561-3p, hsa-miR-561-5p, hsa-miR-564, hsa-miR-567, hsa-miR-5680, hsa-miR-5681a, hsa-miR-5681b, hsa-miR-5683, hsa-miR-5687,
hsa-miR-569, hsa-miR-5691, hsa-miR-5693, hsa-miR-5694, hsa-miR-5695, hsa-miR-5697, hsa-miR-5698, hsa-miR-5699-5p, hsa-miR-570-5p, hsa-miR-5700, hsa-miR-5703, hsa-miR-571, hsa-miR-573, hsa-miR-574-3p, hsa-miR-574-5p, hsa-miR-575, hsa-miR-576-5p, hsa-miR-578, hsa-miR-579-3p, hsa-miR-580-3p, hsa-miR-581, hsa-miR-583, hsa-miR-584-5p, hsa-miR-587, hsa-miR-588,
hsa-miR-589-3p, hsa-miR-590-3p, hsa-miR-598-5p, hsa-miR-599, hsa-miR-603, hsa-miR-604, hsa-miR-605-5p, hsa-miR-6069, hsa-miR-607, hsa-miR-6073, hsa-miR-6074, hsa-miR-6077, hsa-miR-6079, hsa-miR-6081, hsa-miR-6086, hsa-miR-6090, hsa-miR-612, hsa-miR-6125, hsa-miR-6127, hsa-miR-6128, hsa-miR-6129, hsa-miR-6130, hsa-miR-6133, hsa-miR-615-3p, hsa-miR-6165,
hsa-miR-617, hsa-miR-619-5p, hsa-miR-620, hsa-miR-622, hsa-miR-624-3p, hsa-miR-625-3p, hsa-miR-625-5p, hsa-miR-627-5p, hsa-miR-629-3p, hsa-miR-632, hsa-miR-638, hsa-miR-640, hsa-miR-641, hsa-miR-644a, hsa-miR-646, hsa-miR-647, hsa-miR-6499-3p, hsa-miR-650, hsa-miR-6502-3p, hsa-miR-6503-5p, hsa-miR-6504-3p, hsa-miR-6505-3p, hsa-miR-6506-5p, hsa-miR-6508-3p, hsa-miR-6509-3p,
hsa-miR-6509-5p, hsa-miR-6511a-5p, hsa-miR-6511b-5p, hsa-miR-6512-3p, hsa-miR-6513-5p, hsa-miR-6515-3p, hsa-miR-6516-3p, hsa-miR-6516-5p, hsa-miR-654-5p, hsa-miR-655-3p, hsa-miR-656-3p, hsa-miR-657, hsa-miR-658, hsa-miR-660-3p, hsa-miR-661, hsa-miR-663a, hsa-miR-664a-3p, hsa-miR-664a-5p, hsa-miR-664b-3p, hsa-miR-665, hsa-miR-670-3p, hsa-miR-671-5p, hsa-miR-6715b-5p, hsa-miR-6716-5p, hsa-miR-6720-3p,
hsa-miR-6720-5p, hsa-miR-6721-5p, hsa-miR-6727-3p, hsa-miR-6728-3p, hsa-miR-6729-3p, hsa-miR-6730-5p, hsa-miR-6731-5p, hsa-miR-6732-5p, hsa-miR-6733-5p, hsa-miR-6734-3p, hsa-miR-6734-5p, hsa-miR-6735-5p, hsa-miR-6736-3p, hsa-miR-6736-5p, hsa-miR-6739-5p, hsa-miR-6741-3p, hsa-miR-6741-5p, hsa-miR-6742-3p, hsa-miR-6744-3p, hsa-miR-6744-5p, hsa-miR-6746-5p, hsa-miR-6747-3p, hsa-miR-6747-5p, hsa-miR-6748-5p, hsa-miR-6749-3p,
hsa-miR-675-5p, hsa-miR-6750-5p, hsa-miR-6751-5p, hsa-miR-6752-3p, hsa-miR-6752-5p, hsa-miR-6753-5p, hsa-miR-6754-3p, hsa-miR-6756-5p, hsa-miR-6757-3p, hsa-miR-6758-5p, hsa-miR-6759-5p, hsa-miR-676-5p, hsa-miR-6762-3p, hsa-miR-6762-5p, hsa-miR-6763-5p, hsa-miR-6764-5p, hsa-miR-6765-5p, hsa-miR-6766-5p, hsa-miR-6769a-5p, hsa-miR-6769b-5p, hsa-miR-6770-5p, hsa-miR-6771-5p, hsa-miR-6772-5p, hsa-miR-6773-3p, hsa-miR-6777-5p,
hsa-miR-6778-3p, hsa-miR-6778-5p, hsa-miR-6780a-3p, hsa-miR-6780b-3p, hsa-miR-6780b-5p, hsa-miR-6781-3p, hsa-miR-6783-3p, hsa-miR-6783-5p, hsa-miR-6786-5p, hsa-miR-6787-3p, hsa-miR-6787-5p, hsa-miR-6790-3p, hsa-miR-6791-3p, hsa-miR-6792-3p, hsa-miR-6794-3p, hsa-miR-6794-5p, hsa-miR-6795-3p, hsa-miR-6795-5p, hsa-miR-6796-5p, hsa-miR-6797-5p, hsa-miR-6799-5p, hsa-miR-6801-3p, hsa-miR-6801-5p, hsa-miR-6803-5p, hsa-miR-6804-5p,
hsa-miR-6805-3p, hsa-miR-6807-5p, hsa-miR-6809-3p, hsa-miR-6809-5p, hsa-miR-6810-3p, hsa-miR-6810-5p, hsa-miR-6811-5p, hsa-miR-6816-5p, hsa-miR-6817-3p, hsa-miR-6817-5p, hsa-miR-6818-3p, hsa-miR-6818-5p, hsa-miR-6820-3p, hsa-miR-6820-5p, hsa-miR-6821-3p, hsa-miR-6822-5p, hsa-miR-6823-5p, hsa-miR-6824-5p, hsa-miR-6825-5p, hsa-miR-6826-3p, hsa-miR-6826-5p, hsa-miR-6827-5p, hsa-miR-6828-3p, hsa-miR-6828-5p, hsa-miR-6829-3p,
hsa-miR-6830-3p, hsa-miR-6831-5p, hsa-miR-6832-3p, hsa-miR-6832-5p, hsa-miR-6833-3p, hsa-miR-6834-3p, hsa-miR-6834-5p, hsa-miR-6836-3p, hsa-miR-6837-3p, hsa-miR-6837-5p, hsa-miR-6838-5p, hsa-miR-6840-3p, hsa-miR-6842-3p, hsa-miR-6842-5p, hsa-miR-6843-3p, hsa-miR-6845-3p, hsa-miR-6845-5p, hsa-miR-6846-5p, hsa-miR-6847-5p, hsa-miR-6848-3p, hsa-miR-6848-5p, hsa-miR-6849-3p, hsa-miR-6851-3p, hsa-miR-6851-5p, hsa-miR-6852-3p,
hsa-miR-6852-5p, hsa-miR-6854-5p, hsa-miR-6857-3p, hsa-miR-6857-5p, hsa-miR-6858-5p, hsa-miR-6860, hsa-miR-6862-5p, hsa-miR-6864-3p, hsa-miR-6867-5p, hsa-miR-6868-3p, hsa-miR-6870-5p, hsa-miR-6872-3p, hsa-miR-6873-3p, hsa-miR-6873-5p, hsa-miR-6875-3p, hsa-miR-6875-5p, hsa-miR-6876-5p, hsa-miR-6878-3p, hsa-miR-6878-5p, hsa-miR-6879-3p, hsa-miR-6879-5p, hsa-miR-6880-5p, hsa-miR-6881-3p, hsa-miR-6882-5p, hsa-miR-6884-3p,
hsa-miR-6885-5p, hsa-miR-6886-3p, hsa-miR-6887-3p, hsa-miR-6887-5p, hsa-miR-6889-3p, hsa-miR-6889-5p, hsa-miR-6890-3p, hsa-miR-6895-5p, hsa-miR-7-5p, hsa-miR-7106-5p, hsa-miR-7107-5p, hsa-miR-7108-3p, hsa-miR-7109-5p, hsa-miR-7110-3p, hsa-miR-7110-5p, hsa-miR-7111-5p, hsa-miR-7113-5p, hsa-miR-7114-3p, hsa-miR-7151-3p, hsa-miR-7153-3p, hsa-miR-7153-5p, hsa-miR-7155-3p, hsa-miR-7158-3p, hsa-miR-7159-5p, hsa-miR-7161-3p,
hsa-miR-7161-5p, hsa-miR-7162-5p, hsa-miR-744-5p, hsa-miR-7515, hsa-miR-758-5p, hsa-miR-759, hsa-miR-760, hsa-miR-764, hsa-miR-765, hsa-miR-766-3p, hsa-miR-766-5p, hsa-miR-767-3p, hsa-miR-769-3p, hsa-miR-769-5p, hsa-miR-770-5p, hsa-miR-7702, hsa-miR-7703, hsa-miR-7843-5p, hsa-miR-7845-5p, hsa-miR-7847-3p, hsa-miR-7853-5p, hsa-miR-7854-3p, hsa-miR-7973, hsa-miR-7977, hsa-miR-802,
hsa-miR-8052, hsa-miR-8055, hsa-miR-8057, hsa-miR-8059, hsa-miR-8062, hsa-miR-8063, hsa-miR-8069, hsa-miR-8070, hsa-miR-8075, hsa-miR-8076, hsa-miR-8083, hsa-miR-8085, hsa-miR-8086, hsa-miR-8087, hsa-miR-8088, hsa-miR-8485, hsa-miR-873-3p, hsa-miR-874-3p, hsa-miR-874-5p, hsa-miR-875-3p, hsa-miR-877-3p, hsa-miR-877-5p, hsa-miR-885-3p, hsa-miR-887-5p, hsa-miR-889-3p,
hsa-miR-891a-3p, hsa-miR-892b, hsa-miR-9-5p, hsa-miR-922, hsa-miR-924, hsa-miR-92a-1-5p, hsa-miR-92a-2-5p, hsa-miR-92a-3p, hsa-miR-92b-3p, hsa-miR-92b-5p, hsa-miR-93-3p, hsa-miR-93-5p, hsa-miR-935, hsa-miR-938, hsa-miR-939-3p, hsa-miR-939-5p, hsa-miR-941, hsa-miR-942-5p, hsa-miR-9500, hsa-miR-98-3p, hsa-miR-98-5p, hsa-miR-99a-5p, hsa-miR-99b-3p
